pancreatic D cell differentiation (GO:0003311)
Mus musculus, miEAA, GO Annotations indirect mature

microRNAs (1):
- mmu-miR-495-3p
